Organism: Rattus norvegicus
Source: Rat Genome Database disease ontology annotations
Evidence codes: ISO sequence orthology

Genes annotated directly (10):
- Ankh (ANKH inorganic pyrophosphate transport regulator): ISO from CTD PMID:18027777
- Fgfr2 (fibroblast growth factor receptor 2): ISO from CTD PMID:10631169
- Lrp4 (LDL receptor related protein 4): ISO from CTD PMID:16207730
- Msx1 (msh homeobox 1): ISO from CTD PMID:14630905
- Pax6 (paired box 6): ISO from CTD PMID:7559133
- Pitx2 (paired-like homeodomain 2): ISO from CTD PMID:10499585
- Runx2 (RUNX family transcription factor 2): ISO from CTD PMID:14688224
- Slc39a13 (solute carrier family 39 member 13): ISO from CTD PMID:18985159
- Tbx3 (T-box transcription factor 3): ISO from CTD PMID:9207801
- Tmco1 (transmembrane and coiled-coil domains 1): ISO from CTD PMID:20018682

Further genes annotated to more specific terms (183):
Irx5, Wnt10a, Naa80, Wwox, Itgb6, Nhs, Bap1, Irf6, Mmp20, Ascl5, Actb, Col7a1, Ift172, Kif4a, Seh1l, Psph, Pop1, Arsl, Kif5b, Ntrk1, Ctsk, Huwe1, Atp1a3, Acp4, Vps4b,
Col1a2, Ctnnb1, Traf6, Csnk2a1, Plxna1, Relt, Lonp1, Atp6v1b2, Cftr, Fam20c, Bmp4, Kat6b, Cst6, Mia3, Stxbp1, Setd5, Pth1r, Ambn, Camk2a, Ankrd11, Aak1, Mtor, Dspp, Tbx1, Chchd2l2,
Fgfr3, Exoc2, Rps6ka3, Cnnm4, Lrp6, Gzf1, Col17a1, Fgf10, Ltbp3, Slc10a7, Il11ra1, Mvk, Tymp, Tp63, Arid1b, Grin2a, Zbtb20, Shh, Ctbp1, Pax9, Galns, Axin2, Chek2, Tra2b, Foxa2,
Rogdi, Nfkbia, Sack1h, Antxr1, Amelx, Polr3a, Chd7, Tyr, Scn5a, Meis2, Adcy2, Edar, Klk4, Eda, Pex1, Ttf2, Col1a1, Fat4, Gpr68, Flnb, Lef1, Chchd2, Enam, Elmod3, Wnt10b,
Hmgn2, Plcg1, Sbds, Chd2, Notch3, Chst3, Pten, Cftr<em1Ang>, Bmp2, Sall1, Ptbp1, Ssuh2, Polr3gl, Col11a2, Kdf1, Rig1, Trip11, Mrtfb, Dlx3, Kmt5b, Fam20a, Dst, Dsp, Tspear, Hycc1,
Ubap1l, Odaph, Grem2, Satb1, Eda2r, Map2k1, Pcnt, Gja1, Braf, Col2a1, Grhl3, EdaraddswhKyo, Wdr72, Chsy1, Smoc2, Dpagt1, Gli3, Mecp2, Dhdds, Ctnnd1, Gatad1, Ryr1, Kcnq2, Lemd2, Vps54,
Phip, Pex26, Six3, Evc, Ptch1, Polr3b, Ctnna1, Col4a1, Adnp, Ikbkg, Tgfbr2, Pex6, Mmp13, Ofd1, Bmpr2, Lamb3, Trpc5, Amtn, Sp6, Dennd5b, Ebf3, Brf1, Ep300, Edaradd, Ifih1,
Dkk1, Mmp9, Evc2, Slc24a4, Cftr<em2Ang>, Fgf3, Cdh1, Pik3c2a

Disease: Tooth Abnormalities
Congenital absence of or defects in structures of the teeth.
Identifier: DOID:9009007
Synonyms: Odontome; teeth abnormalities; teeth abnormality; tooth abnormality
Parent terms: is a tooth disease; is a Stomatognathic System Abnormalities
Child terms with annotated genes: tooth agenesis (80); temtamy preaxial brachydactyly syndrome (1); oculodentodigital dysplasia (2); Nance-Horan syndrome (1); lobodontia (1); STAD syndrome (1); auroneurodental syndrome (1); blepharocheilodontic syndrome (2); anterior segment dysgenesis 4 (1); autosomal dominant congenital deafness with onychodystrophy (1); LADD syndrome (3); CODAS syndrome (1); Weyers acrofacial dysostosis (2); Larsen syndrome (4); KBG syndrome (6); dentinogenesis imperfecta (8); dental enamel hypoplasia (58); dentin dysplasia (4); DEVELOPMENTAL DELAY WITH DYSMORPHIC FACIES AND DENTAL ANOMALIES (1); Odontodysplasia (3); Craniosynostosis and Dental Anomalies (1); Taurodontism (5); Dilated Cardiomyopathy with Woolly Hair, Keratoderma, and Tooth Agenesis (1); Diastema (4); Taurodontism, Microdontia, and Dens Invaginatus (1); Fused Teeth (3); Congenital Deafness with Inner Ear Agenesis, Microtia, and Microdontia (1); Oculoskeletodental Syndrome (1); Supernumerary Tooth (8); HYPOTONIA, ATAXIA, DEVELOPMENTAL DELAY, AND TOOTH ENAMEL DEFECT SYNDROME (1)
